Scalp-ear-nipple syndrome
Homo sapiens, Orphanet rare diseases and associated genes

A rare genetic multiple congenital anomalies/dysmorphic syndrome characterized by aplasia cutis congenita of the scalp, breast anomalies ranging from hypothelia or athelia to amastia, and anomalies of the external ears. Variable clinical characteristics include nail and dental anomalies, syndactyly and camptodactyly of fingers and/or toes, sparse or absent secondary sexual hair, renal malformations, and facial dysmorphism. Cases with severe hypotonia and developmental delay have been reported.

Identifier: ORPHA:2036
Parent terms: is a Ectodermal dysplasia syndrome; is a Multiple congenital anomalies/dysmorphic syndrome without intellectual disability; is a Genetic mixed dermis disorder; is a Syndromic genetic cataract; is a Genetic multiple congenital anomalies/dysmorphic syndrome without intellectual disability; is a Mixed dermis disorder; is a Syndromic cataract; is a Deficient breast volume or number

Associated genes (1):
- KCTD1 (potassium channel tetramerization domain containing 1): disease-causing germline mutation(s) (loss of function), PMID:23541344
